# ETS1 (ETS proto-oncogene 1, transcription factor) (part 7 of 11)

Organism: Homo sapiens
Source: GTRD 20.06
Method: at least one ChIP-seq meta-cluster of the factor in the promoter, -1000 to +100 bp from the transcription start site

Bound genes, continued:
GSAP, GSC, GSDMA, GSDMB, GSDMC, GSDMD, GSDME, GSE1, GSEC, GSG1, GSG1L, GSG1L2, GSK3A, GSK3B, GSK3B-DT, GSKIP, GSN, GSN-AS1, GSPT1, GSPT2, GSR, GSS, GSTA3, GSTA4, GSTCD,
GSTK1, GSTM1, GSTM2, GSTM3, GSTM4, GSTM5, GSTO1, GSTO2, GSTP1, GSTT4, GSTZ1, GSX1, GSX2, GTF2A1, GTF2A1-AS1, GTF2A2, GTF2B, GTF2E1, GTF2E2, GTF2F1, GTF2F2, GTF2H1, GTF2H2C, GTF2H3, GTF2H4,
GTF2H5, GTF2I, GTF2I-AS1, GTF2IP1, GTF2IP12, GTF2IP4, GTF2IP9, GTF2IRD1, GTF2IRD1P1, GTF2IRD2, GTF2IRD2B, GTF3A, GTF3AP2, GTF3C1, GTF3C2, GTF3C2-AS1, GTF3C2-AS2, GTF3C3, GTF3C4, GTF3C5, GTF3C6, GTPBP1, GTPBP2, GTPBP3, GTPBP4,
GTPBP6, GTPBP8, GTSE1, GTSE1-DT, GTSF1, GTSF1L, GUCA1A, GUCA2B, GUCD1, GUCY1A1, GUCY1A2, GUCY1B1, GUCY1B2, GUF1, GUK1, GULP1, GUSB, GUSBP1, GUSBP11, GUSBP2, GUSBP5, GVINP1, GVQW3, GXYLT1, GXYLT2,
GYG1, GYG1P1, GYG2, GYPC, GYS1, GYS2, GZF1, GZMA, GZMB, GZMH, GZMM, GZMOP, H1-0, H1-1, H1-10, H1-2, H1-3, H1-4, H1-5, H1-9P, H2AC10P, H2AC11, H2AC12, H2AC13, H2AC14,
H2AC15, H2AC16, H2AC17, H2AC20, H2AC21, H2AC25, H2AC4, H2AC6, H2AC7, H2AC8, H2AJ, H2AL3, H2AX, H2AZ1, H2AZ2, H2AZ2-DT, H2AZP5, H2BC10, H2BC11, H2BC12, H2BC13, H2BC14, H2BC15, H2BC16P, H2BC17,
H2BC18, H2BC20P, H2BC21, H2BC26, H2BC27P, H2BC3, H2BC4, H2BC5, H2BC6, H2BC7, H2BC8, H2BC9, H3-3A, H3-3B, H3-5, H3C1, H3C10, H3C11, H3C12, H3C13, H3C5P, H3C6, H3C7, H3C8, H3C9P,
H3P1, H3P11, H3P13, H3P21, H3P3, H3P32, H3P33, H3P41, H3P7, H3Y1, H4C1, H4C11, H4C12, H4C13, H4C16, H4C2, H4C4, H4C5, H4C6, H4C8, H6PD, HAAO, HABP2, HABP4, HACD1,
HACD2, HACD3, HACD4, HACE1, HACL1, HACL2, HADH, HADHA, HADHB, HAGH, HAGHL, HAGLR, HAL, HAND2, HAND2-AS1, HAP1, HAPLN1, HAPLN2, HAPLN3, HAPLN4, HAPSTR1, HAR1B, HARBI1, HARS1, HARS2,
HAS1, HAS2, HAS2-AS1, HAS3, HASPIN, HAT1, HAUS1, HAUS2, HAUS3, HAUS4, HAUS5, HAUS5-DT, HAUS6, HAUS7, HAUS8, HAVCR1, HAVCR2, HAX1, HBEGF, HBM, HBP1, HBS1L, HBZ, HCAR2, HCCAT5,
HCCS, HCCS-DT, HCFC1, HCFC1R1, HCFC2, HCG15, HCG18, HCG20, HCG25, HCG27, HCG9, HCK, HCLS1, HCN1, HCN3, HCP5, HCRTR1, HCST, HDAC1, HDAC10, HDAC11, HDAC11-AS1, HDAC2, HDAC3, HDAC4,
HDAC4-AS1, HDAC5, HDAC6, HDAC7, HDAC8, HDAC9, HDC, HDDC2, HDDC3, HDGF, HDGFL1, HDGFL2, HDGFL3, HDHD2, HDHD3, HDHD5, HDHD5-AS1, HDIP1, HDLBP, HDX, HEATR1, HEATR3, HEATR4, HEATR5A, HEATR5A-DT,
HEATR5B, HEATR6, HEBP1, HEBP2, HECA, HECTD1, HECTD2, HECTD3, HECTD4, HECW1, HECW2, HECW2-AS1, HEG1, HEIH, HELB, HELLS, HELQ, HELZ, HELZ2, HEMGN, HEMK1, HEMK2, HENMT1, HERC1, HERC2,
HERC2P2, HERC3, HERC4, HERC5, HERC6, HERPUD1, HERPUD2, HERPUD2-AS1, HES1, HES2, HES3, HES4, HES5, HES6, HES7, HESX1, HEXA, HEXA-AS1, HEXB, HEXD, HEXIM1, HEXIM2, HEXIM2-AS2, HEY1, HEY2,
HEY2-AS1, HEYL, HFE, HFM1, HGD, HGF, HGFAC, HGH1, HGS, HGSNAT, HHAT, HHATL, HHEX, HHIP, HHIP-AS1, HHIPL2, HIBADH, HIBCH, HIC1, HID1, HID1-AS1, HIF1A, HIF1A-AS3, HIF1AN, HIF1AP1,
HIF3A, HIGD1A, HIGD1AP8, HIGD1B, HIGD2A, HIGD2B, HIKESHI, HIKESHIP2, HILPDA, HILPDA-AS1, HINFP, HINT1, HINT2, HINT3, HIP1, HIP1R, HIPK1, HIPK1-AS1, HIPK2, HIPK3, HIPK4, HIRA, HIRIP3, HISLA, HIST1H3B,
HIST1H3C, HIST2H2AA3, HIST2H2AA4, HIST2H2BB, HIVEP1, HIVEP2, HIVEP3, HJURP, HJV, HK1, HK2, HK2-DT, HK3, HKDC1, HLA-A, HLA-B, HLA-C, HLA-DMA, HLA-DMB, HLA-DOA, HLA-DPA1, HLA-DPB1, HLA-DRA, HLA-E, HLA-F,
HLA-F-AS1, HLA-G, HLA-H, HLA-J, HLA-K, HLA-L, HLA-V, HLCS, HLCS-AS1, HLF, HLTF, HLTF-AS1, HLX, HLX-AS1, HM13, HM13-AS1, HM13-IT1, HMBOX1, HMBS, HMCES, HMCN1, HMCN2, HMG20A, HMG20B, HMGA1,
HMGA2, HMGA2-AS1, HMGB1, HMGB1P5, HMGB1P50, HMGB1P7, HMGB2, HMGB3, HMGB3P22, HMGB3P27, HMGB3P29, HMGB3P4, HMGCL, HMGCR, HMGCS1, HMGCS1P1, HMGN1, HMGN1P12, HMGN1P15, HMGN1P32, HMGN1P33, HMGN1P8, HMGN1P9, HMGN2, HMGN2P22,
HMGN3, HMGN3-AS1, HMGN4, HMGN5, HMGXB3, HMGXB4, HMMR, HMOX1, HMOX2, HMSD, HMX1, HMX3, HNF1A, HNF1A-AS1, HNF1B, HNF4A, HNF4A-AS1, HNF4G, HNMT, HNRNPA0, HNRNPA1, HNRNPA1P49, HNRNPA2B1, HNRNPA3, HNRNPA3P11,
HNRNPA3P7, HNRNPA3P9, HNRNPAB, HNRNPC, HNRNPCP9, HNRNPD, HNRNPDL, HNRNPF, HNRNPH1, HNRNPH2, HNRNPH3, HNRNPK, HNRNPKP3, HNRNPL, HNRNPLL, HNRNPLP1, HNRNPM, HNRNPR, HNRNPU, HNRNPUL1, HNRNPUL2, HNRNPUL2-BSCL2, HOATZ, HOGA1, HOMER1,
HOMER2, HOMER3, HOMEZ, HOOK1, HOOK2, HOOK3, HOPX, HORMAD1, HORMAD2, HORMAD2-AS1, HOTAIR, HOTAIRM1, HOXA-AS3, HOXA1, HOXA10, HOXA10-AS, HOXA10-HOXA9, HOXA11, HOXA11-AS, HOXA13, HOXA2, HOXA3, HOXA4, HOXA5, HOXA6,
HOXA7, HOXA9, HOXB-AS1, HOXB-AS3, HOXB-AS4, HOXB1, HOXB13, HOXB2, HOXB3, HOXB4, HOXB5, HOXB6, HOXB7, HOXB8, HOXB9, HOXC-AS1, HOXC-AS2, HOXC10, HOXC11, HOXC12, HOXC13, HOXC13-AS, HOXC4, HOXC5, HOXC6,
HOXC9, HOXD1, HOXD10, HOXD11, HOXD12, HOXD13, HOXD3, HOXD8, HOXD9, HP1BP3, HPCA, HPCAL1, HPCAL4, HPD, HPDL, HPF1, HPGD, HPN, HPRT1, HPS1, HPS3, HPS4, HPS5, HPS6, HPSE,
HPX, HR, HRAS, HRC, HRCT1, HRG, HRH1, HRH2, HRH3, HRK, HROB, HS1BP3, HS1BP3-IT1, HS2ST1, HS3ST1, HS3ST2, HS3ST3A1, HS3ST3B1, HS3ST4, HS3ST5, HS6ST1, hsa-mir-423, HSBP1, HSBP1L1, HSCB,
HSD11B1, HSD11B1-AS1, HSD11B1L, HSD11B2, HSD17B1, HSD17B1-AS1, HSD17B10, HSD17B11, HSD17B12, HSD17B14, HSD17B2, HSD17B3, HSD17B3-AS1, HSD17B4, HSD17B6, HSD17B7, HSD17B8, HSD3B7, HSD52, HSDL1, HSDL2, HSF1, HSF2, HSF2BP, HSF4,
HSH2D, HSP90AA1, HSP90AB1, HSP90B1, HSPA12A, HSPA12A-AS1, HSPA12B, HSPA13, HSPA14, HSPA1A, HSPA1B, HSPA1L, HSPA2, HSPA2-AS1, HSPA4, HSPA4L, HSPA5, HSPA5-DT, HSPA6, HSPA7, HSPA8, HSPA8P13, HSPA8P15, HSPA8P3, HSPA9,
HSPB1, HSPB2, HSPB2-C11orf52, HSPB6, HSPB8, HSPB8-AS1, HSPB9, HSPBAP1, HSPBP1, HSPD1, HSPE1, HSPE1-MOB4, HSPG2, HSPH1, HTATIP2, HTATSF1, HTD2, HTR1A, HTR1B, HTR1D, HTR2A, HTR3A, HTR3C, HTR3D, HTR3E,
HTR3E-AS1, HTR4, HTR5A, HTR7, HTR7P1, HTRA1, HTRA2, HTRA3, HTT, HTT-AS, HUNK, HUS1, HUWE1, HVCN1, HYAL2, HYAL3, HYAL4, HYCC1, HYCC2, HYDIN, HYI, HYI-AS1, HYKK, HYLS1, HYMAI,
HYOU1, HYOU1-AS1, HYPK, IAH1, IARS1, IARS2, IBA57, IBA57-DT, IBTK, ICA1, ICA1L, ICAM1, ICAM2, ICAM3, ICAM4, ICAM4-AS1, ICAM5, ICE1, ICE2, ICMT, ICMT-DT, ICOS, ID1, ID2, ID2-AS1,
ID3, ID4, IDE, IDH1, IDH1-AS1, IDH2, IDH3A, IDH3B, IDH3G, IDI1, IDI2-AS1, IDNK, IDO1, IDS, IDUA, IER2, IER3, IER3IP1, IER5, IER5L, IFFO1, IFFO2, IFI16, IFI27, IFI27L1,
IFI27L2, IFI30, IFI35, IFI44, IFI44L, IFI6, IFIH1, IFIT1, IFIT2, IFIT3, IFIT5, IFITM1, IFITM10, IFITM2, IFITM3, IFITM4P, IFITM5, IFITM9P, IFNA2, IFNA20P, IFNAR1, IFNAR2, IFNG-AS1, IFNGR1, IFNGR2,
IFNL1, IFNL4P1, IFNLR1, IFRD1, IFRD2, IFT122, IFT140, IFT172, IFT20, IFT22, IFT25, IFT27, IFT38, IFT43, IFT46, IFT52, IFT54, IFT56, IFT57, IFT70A, IFT70B, IFT74, IFT74-AS1, IFT80, IFT81,
IFT88, IFTAP, IGBP1, IGDCC3, IGDCC4, IGF1, IGF1R, IGF2, IGF2-AS, IGF2BP1, IGF2BP2, IGF2BP2-AS1, IGF2BP3, IGF2R, IGFBP1, IGFBP2, IGFBP3, IGFBP4, IGFBP5, IGFBP6, IGFBP7, IGFBP7-AS1, IGFL1, IGFL1P2, IGFL2,
IGFL3, IGFL4, IGFLR1, IGFN1, IGHD2-8, IGHD3-16, IGHD3-22, IGHD3-3, IGHD4-17, IGHD5-12, IGHD7-27, IGHJ1, IGHJ1P, IGHJ2, IGHJ2P, IGHJ3, IGHMBP2, IGHV1-18, IGHV1-24, IGHV1-3, IGHV3-16, IGHV3-20, IGHV3-21, IGHV3-22, IGHV3-60,
IGHV3-63, IGHV3-65, IGHV3-72, IGHV3-73, IGHV3-74, IGHV4-34, IGHV5-78, IGHV7-81, IGHVII-22-1, IGHVII-26-2, IGHVII-30-1, IGHVII-60-1, IGHVIII-47-1, IGHVIII-76-1, IGKC, IGKV1-5, IGKV2-18, IGKV2-30, IGKV2D-18, IGLL1, IGLON5, IGLV1-36, IGLV1-44, IGLV1-47, IGLV1-51,
IGLV10-54, IGLV11-55, IGLV3-19, IGLV3-21, IGLV3-22, IGLV3-32, IGLV3-9, IGLV6-57, IGLV8-61, IGLVI-63, IGLVV-58, IGLVV-66, IGLVVII-41-1, IGSF1, IGSF10, IGSF11, IGSF21, IGSF22, IGSF23, IGSF3, IGSF5, IGSF6, IGSF8, IGSF9, IGSF9B,
IK, IKBIP, IKBKB, IKBKB-DT, IKBKE, IKBKE-AS1, IKBKG, IKZF1, IKZF2, IKZF3, IKZF4, IKZF5, IL10, IL10RA, IL10RB, IL11, IL11RA, IL12A, IL12A-AS1, IL12B, IL12RB1, IL12RB2, IL13, IL13RA1, IL15,
IL15RA, IL16, IL17B, IL17C, IL17D, IL17RA, IL17RB, IL17RC, IL17RD, IL17RE, IL17REL, IL18, IL18BP, IL18R1, IL18RAP, IL19, IL1B, IL1R1, IL1R1-AS1, IL1R2, IL1RAP, IL1RAPL1, IL1RAPL2, IL1RN, IL2,
IL20, IL20RA, IL20RB, IL21-AS1, IL21R, IL22RA1, IL23A, IL27RA, IL2RA, IL2RB, IL2RG, IL3, IL31, IL31RA, IL32, IL33R, IL34, IL36A, IL36G, IL36R, IL36RN, IL3RA, IL40, IL4I1, IL4R,
IL5, IL5RA, IL6, IL6-AS1, IL6R, IL6R-AS1, IL6ST, IL6ST-DT, IL7, IL7R, IL9R, ILDR1, ILDR2, ILF2, ILF2P1, ILF3, ILF3-DT, ILK, ILKAP, ILRUN, ILRUN-AS1, IMMP1L, IMMP2L, IMMT, IMP3,
IMP4, IMPA1, IMPA2, IMPACT, IMPDH1, IMPDH1P10, IMPDH2, IMPG1, INA, INAFM1, INAFM2, INAVA, INCA1, INCENP, INE2, INF2, ING1, ING2, ING2-DT, ING3, ING4, ING5, INGX, INHA, INHBA,
INHBB, INHBC, INHBE, INIP, INKA1, INKA2, INKA2-AS1, INO80, INO80B, INO80B-WBP1, INO80C, INO80D, INO80E, INPP1, INPP4A, INPP4B, INPP5A, INPP5B, INPP5D, INPP5E, INPP5F, INPP5K, INPPL1, INSIG1, INSIG1-DT,
INSIG2, INSL6, INSM2, INSR, INSYN1, INSYN2A, INSYN2B, INTS1, INTS10, INTS11, INTS12, INTS13, INTS14, INTS15, INTS2, INTS3, INTS4, INTS5, INTS6, INTS6-AS1, INTS6L, INTS6L-AS1, INTS7, INTS8, INTS9,
INTU, INVS, IP6K1, IP6K2, IPCEF1, IPMK, IPO11, IPO13, IPO4, IPO5, IPO7, IPO8, IPO9, IPO9-AS1, IPPK, IQANK1, IQCB1, IQCC, IQCE, IQCF2, IQCF3, IQCH, IQCH-AS1, IQCJ, IQCJ-SCHIP1,
IQCK, IQCK-AS1, IQCN, IQGAP1, IQGAP2, IQGAP2-AS1, IQGAP3, IQSEC1, IQSEC2, IQSEC3, IQSEC3-AS3, IQUB, IRAG1, IRAG1-AS1, IRAG2, IRAK1, IRAK1BP1, IRAK2, IRAK3, IRAK4, IREB2, IRF1, IRF2, IRF2-DT, IRF2BP1,
IRF2BP2, IRF2BPL, IRF3, IRF4, IRF5, IRF6, IRF7, IRF8, IRF9, IRGM, IRGQ, IRS1, IRS2, IRX3, IRX4, IRX4-DT, IRX5, ISCA1, ISCA2, ISCU, ISG15, ISG20, ISG20L2, ISL1, ISL1-DT,
ISL2, ISLR2, ISLR2-AS1, ISM1, ISM2, ISOC1, ISOC2, IST1, ISY1, ISY1-RAB43, ISYNA1, ITCH, ITFG1, ITFG2, ITFG2-AS1, ITGA1, ITGA10, ITGA11, ITGA2, ITGA2-AS1, ITGA2B, ITGA3, ITGA4, ITGA5, ITGA6,
ITGA7, ITGA9, ITGA9-AS1, ITGAE, ITGAL, ITGAM, ITGAV, ITGAX, ITGB1, ITGB1-DT, ITGB1BP1, ITGB1BP2, ITGB2, ITGB2-AS1, ITGB3, ITGB3BP, ITGB4, ITGB5, ITGB6, ITGB7, ITGB8, ITGB8-AS1, ITGBL1, ITIH1, ITIH4,
ITIH5, ITIH6, ITK, ITLN1, ITLN2, ITM2A, ITM2B, ITM2C, ITPA, ITPK1, ITPKA, ITPKB, ITPKB-IT1, ITPKC, ITPR1, ITPR1-DT, ITPR2, ITPR3, ITPRID1, ITPRID2, ITPRIP, ITPRIPL1, ITPRIPL2, ITSN1, ITSN2,
IVD, IVL, IVNS1ABP, IWS1, IYD, IZUMO1, IZUMO2, IZUMO3, IZUMO4, JADE1, JADE2, JADE3, JAG1, JAG2, JAGN1, JAK1, JAK2, JAK3, JAKMIP1, JAKMIP2, JAKMIP2-AS1, JAKMIP3, JAM2, JAM3, JAML,
JARID2, JARID2-AS1, JAZF1, JCAD, JDP2, JHY, JKAMP, JKAMPP1, JMJD1C, JMJD1C-AS1, JMJD4, JMJD6, JMJD7, JMJD7-PLA2G4B, JMJD8, JMY, JOSD1, JOSD2, JPH1, JPH2, JPH3, JPH4, JPT1, JPT2, JPX,
JRK, JRKL, JSRP1, JTB, JTB-DT, JTBP1, JUN, JUNB, JUND, JUP, KAAG1, KALRN, KANK1, KANK1-AS1, KANK2, KANK3, KANK4, KANSL1, KANSL1-AS1, KANSL1L, KANSL2, KANSL3, KANTR, KARS1, KASH5,
KAT14, KAT2A, KAT2B, KAT5, KAT6A, KAT6B, KAT7, KAT8, KATNA1, KATNAL1, KATNAL2, KATNB1, KATNBL1, KATNIP, KAZALD1, KAZALD1-DT, KAZN, KBTBD11, KBTBD11-AS1, KBTBD11-OT1, KBTBD12, KBTBD2, KBTBD3, KBTBD4, KBTBD6,
KBTBD6-DT, KBTBD7, KBTBD8, KC6, KC877392.1, KCMF1, KCNA1, KCNA10, KCNA2, KCNA3, KCNA6, KCNA7, KCNAB1, KCNAB1-AS2, KCNAB2, KCNAB3, KCNB1, KCNB2, KCNC1, KCNC2, KCNC3, KCNC4, KCNC4-DT, KCND1, KCND2,
KCNE1, KCNE2, KCNE3, KCNE4, KCNF1, KCNG1, KCNG3, KCNG4, KCNH1, KCNH2, KCNH3, KCNH4, KCNH5, KCNH6, KCNH7, KCNH8, KCNIP1, KCNIP1-OT1, KCNIP2, KCNIP2-AS1, KCNIP3, KCNIP4, KCNJ10, KCNJ11, KCNJ15,
KCNJ2, KCNJ2-AS1, KCNJ4, KCNJ5, KCNJ5-AS1, KCNJ8, KCNJ9, KCNK1, KCNK10, KCNK12, KCNK13, KCNK15, KCNK17, KCNK3, KCNK4, KCNK4-CATSPERZ, KCNK5, KCNK6, KCNK7, KCNK9, KCNMA1, KCNMA1-AS2, KCNMB2, KCNMB3, KCNMB4,
KCNN1, KCNN2, KCNN3, KCNN4, KCNQ1, KCNQ1OT1, KCNQ2, KCNQ3, KCNQ4, KCNQ5, KCNS1, KCNS2, KCNS3, KCNT1, KCNT2, KCP, KCTD1, KCTD10, KCTD11, KCTD12, KCTD13, KCTD14, KCTD15, KCTD16, KCTD17,
KCTD18, KCTD19, KCTD2, KCTD20, KCTD21, KCTD21-AS1, KCTD3, KCTD4, KCTD5, KCTD6, KCTD7, KCTD8, KCTD9, KDELR1, KDELR2, KDELR3, KDF1, KDM1A, KDM1B, KDM2A, KDM2B, KDM3A, KDM3B, KDM4A, KDM4B,
KDM4C, KDM4D, KDM5A, KDM5B, KDM5C, KDM5D, KDM6A, KDM6B, KDM7A, KDM7A-DT, KDM8, KDR, KDSR, KDSR-DT, KEAP1, KEL, KF459542.1, KGD4, KHDC1, KHDC1-AS1, KHDC4, KHDRBS1, KHDRBS2, KHDRBS3, KHK,
KHNYN, KHSRP, KIAA0040, KIAA0087, KIAA0232, KIAA0319, KIAA0319L, KIAA0408, KIAA0513, KIAA0586, KIAA0753, KIAA0825, KIAA0930, KIAA1143, KIAA1143P2, KIAA1191, KIAA1191P2, KIAA1217, KIAA1328, KIAA1549, KIAA1586, KIAA1614, KIAA1671, KIAA1671-AS1, KIAA1755,
KIAA1958, KIAA2013, KIAA2013P1, KICS2, KIDINS220, KIF11, KIF12, KIF13A, KIF13B, KIF14, KIF15, KIF16B, KIF17, KIF18A, KIF18B, KIF19, KIF1A, KIF1B, KIF1C, KIF20A, KIF20B, KIF21A, KIF21B, KIF22, KIF23,
KIF23-AS1, KIF25, KIF26A, KIF26B, KIF27, KIF2A, KIF2C, KIF3A, KIF3B, KIF3C, KIF4A, KIF5A, KIF5B, KIF5C, KIF6, KIF7, KIF9, KIFAP3, KIFBP, KIFC1, KIFC2, KIFC3, KILH, KIN, KIR2DS4,
KIR3DL2, KIR3DL3, KIR3DX1, KIRREL1, KIRREL2, KIRREL3, KISS1, KISS1R, KIT, KITLG, KIZ, KL, KLB, KLC1, KLC2, KLC3, KLC4, KLF1, KLF10, KLF11, KLF13, KLF15, KLF16, KLF2, KLF2-DT,
KLF3, KLF4, KLF4P1, KLF5, KLF6, KLF7, KLF8, KLHDC1, KLHDC10, KLHDC2, KLHDC3, KLHDC4, KLHDC7A, KLHDC7B-DT, KLHDC8A, KLHDC8B, KLHDC9, KLHL10, KLHL11, KLHL12, KLHL13, KLHL14, KLHL17, KLHL18, KLHL2,
KLHL20, KLHL21, KLHL22, KLHL24, KLHL25, KLHL26, KLHL27, KLHL28, KLHL29, KLHL3, KLHL31, KLHL32, KLHL33, KLHL35, KLHL36, KLHL4, KLHL42, KLHL5, KLHL6, KLHL6-AS1, KLHL7, KLHL8, KLHL9, KLK10, KLK11,
KLK13, KLK15, KLK2, KLK3, KLK4, KLK5, KLK6, KLK7, KLK8, KLK9, KLKP1, KLLN, KLRC1, KLRF1, KLRG1, KLRG2, KLRK1, KMO, KMT2A, KMT2B, KMT2C, KMT2D, KMT2E, KMT5A, KMT5B,
KMT5C, KNDC1, KNL1, KNOP1, KNSTRN, KNTC1, KPLCE, KPNA1, KPNA2, KPNA2P1, KPNA3, KPNA4, KPNA5, KPNA6, KPNA7, KPNB1, KPNB1-DT, KPRP, KPTN, KRABD2, KRABD3, KRABD4, KRABD5, KRAS, KRCC1,
KREMEN1, KREMEN2, KRI1, KRIT1, KRR1, KRT10, KRT10-AS1, KRT14, KRT15, KRT16, KRT16P4, KRT16P5, KRT17, KRT18, KRT18P14, KRT18P34, KRT18P57, KRT18P59, KRT18P60, KRT18P61, KRT18P67, KRT19, KRT2, KRT20, KRT23,
KRT27, KRT31, KRT32, KRT36, KRT4, KRT40, KRT5, KRT6A, KRT6B, KRT6C, KRT7, KRT7-AS, KRT72, KRT73, KRT73-AS1, KRT75, KRT77, KRT78, KRT8, KRT80, KRT84, KRT86, KRT87P, KRT8P11, KRT8P12,
KRT8P39, KRT8P41, KRT8P50, KRTAP12-3, KRTAP16-1, KRTAP17-1, KRTAP19-7, KRTAP2-1, KRTAP2-3, KRTAP2-4, KRTAP3-1, KRTAP5-11, KRTAP5-14P, KRTAP5-5, KRTAP5-6, KRTAP5-9, KRTAP5-AS1, KRTAP9-4, KRTCAP2, KRTCAP3, KRTDAP, KSR1, KSR2, KTI12, KTN1,
KTN1-AS1, KU-MEL-3, KXD1, KY, KYAT1, KYAT3, KYNU, L1CAM, L1TD1, L2HGDH, L34079.3, L3HYPDH, L3MBTL1, L3MBTL2, L3MBTL3, L3MBTL4, LACC1, LACTB, LACTB2, LACTB2-AS1, LACTBL1, LAD1, LAG3, LAGE3, LAIR1,
LAIR2, LALBA, LAMA1, LAMA2, LAMA3, LAMA4, LAMA5, LAMA5-AS1, LAMB1, LAMB2, LAMB3, LAMB4, LAMC1, LAMC2, LAMC3, LAMP1, LAMP2, LAMP3, LAMTOR1, LAMTOR2, LAMTOR3, LAMTOR4, LAMTOR5, LAMTOR5-AS1, LANCL1,
LANCL2, LAP3, LAP3P2, LAPTM4A, LAPTM4B, LAPTM5, LARGE-AS1, LARGE1, LARGE2, LARP1, LARP1B, LARP1BP2, LARP4, LARP4B, LARP4B-DT, LARP6, LARP7, LARS1, LARS2, LAS1L, LASP1, LAT, LAT2, LATS1, LATS2,
LAX1, LAYN, LBH, LBHD1, LBHD2, LBP, LBR, LBX1, LBX2, LBX2-AS1, LCA5, LCA5L, LCAT, LCDR, LCE1B, LCE1C, LCE1E, LCE3A, LCE3E, LCEP1, LCIIAR, LCK, LCLAT1, LCMT1, LCMT1-AS1,
LCMT2, LCN12, LCN15, LCN2, LCN6, LCN8, LCOR, LCORL, LCP1, LCP2, LCT-AS1, LCTL, LDAF1, LDAH, LDB1, LDB2, LDC1P, LDHA, LDHAL6A, LDHAL6B, LDHB, LDHBP1, LDHC, LDHD, LDLR,
LDLRAD2, LDLRAD3, LDLRAD4, LDLRAD4-AS1, LDLRAP1, LDOC1, LEAP2, LEF1, LEF1-AS1, LEFTY1, LEFTY2, LEFTY3P, LEKR1, LEMD1, LEMD2, LEMD3, LENEP, LENG1, LENG8, LENG8-AS1, LENG9, LEO1, LEPR, LEPROT, LEPROTL1,
LERFS, LETM1, LETM2, LETMD1, LETR1, LFNG, LGALS1, LGALS12, LGALS2, LGALS3, LGALS3BP, LGALS4, LGALS7B, LGALS8, LGALS8-AS1, LGALS9, LGALSL, LGI1, LGI4, LGMN, LGR4, LGR4-AS1, LGR5, LGR6, LHB,
LHFPL1, LHFPL2, LHFPL3-AS1, LHFPL4, LHFPL5, LHFPL6, LHPP, LHX1, LHX1-DT, LHX2, LHX2-AS1, LHX4, LHX5, LHX6, LHX8, LHX9, LIAS, LIAT1, LIF, LIF-AS2, LIFR, LIFR-AS1, LIG1, LIG3, LIG4,
LILRA1, LILRA2, LILRA4, LILRA5, LILRB3, LILRB4, LILRP2, LIMA1, LIMCH1, LIMD1, LIMD2, LIME1, LIMK1, LIMK2, LIMS1, LIMS2, LIN28A, LIN28B, LIN28B-AS1, LIN37, LIN52, LIN54, LIN7A, LIN7B, LIN7C,
LIN9, LINC-PINT, LINC00028, LINC00051, LINC00112, LINC00163, LINC00165, LINC00173, LINC00174, LINC00189, LINC00207, LINC00216, LINC00222, LINC00229, LINC00239, LINC00240, LINC00242, LINC00243, LINC00254, LINC00261, LINC00294, LINC00302, LINC00303, LINC00304, LINC00309,
LINC00327, LINC00330, LINC00336, LINC00339, LINC00343, LINC00348, LINC00362, LINC00365, LINC00374, LINC00395, LINC00424, LINC00426, LINC00452, LINC00454, LINC00460, LINC00462, LINC00466, LINC00467, LINC00471, LINC00472, LINC00473, LINC00479, LINC00484, LINC00487, LINC00494,
LINC00506, LINC00513, LINC00517, LINC00520, LINC00523, LINC00528, LINC00539, LINC00540, LINC00543, LINC00567, LINC00574, LINC00589, LINC00592, LINC00601, LINC00602, LINC00605, LINC00607, LINC00609, LINC00612, LINC00620, LINC00628, LINC00629, LINC00635, LINC00636, LINC00640,
LINC00641, LINC00642, LINC00648, LINC00652, LINC00654, LINC00661, LINC00662, LINC00664, LINC00665, LINC00667, LINC00670, LINC00680, LINC00682, LINC00685, LINC00687, LINC00690, LINC00706, LINC00707, LINC00710, LINC00838, LINC00839, LINC00847, LINC00851, LINC00853, LINC00856,
LINC00857, LINC00861, LINC00862, LINC00863, LINC00869, LINC00877, LINC00879, LINC00880, LINC00881, LINC00885, LINC00886, LINC00896, LINC00898, LINC00906, LINC00908, LINC00910, LINC00917, LINC00921, LINC00922, LINC00926, LINC00929, LINC00933, LINC00934, LINC00937, LINC00939,
LINC00940, LINC00941, LINC00954, LINC00957, LINC00958, LINC00960, LINC00964, LINC00967, LINC00973, LINC00993, LINC01003, LINC01010, LINC01011, LINC01012, LINC01013, LINC01016, LINC01020, LINC01029, LINC01036, LINC01038, LINC01056, LINC01072, LINC01089, LINC01091, LINC01097,
LINC01098, LINC01101, LINC01104, LINC01108, LINC01115, LINC01116, LINC01117, LINC01121, LINC01124, LINC01126, LINC01128, LINC01132, LINC01133, LINC01134, LINC01139, LINC01140, LINC01143, LINC01144, LINC01145, LINC01149, LINC01152, LINC01159, LINC01162, LINC01163, LINC01164,
LINC01168, LINC01169, LINC01176, LINC01191, LINC01192, LINC01204, LINC01206, LINC01210, LINC01215, LINC01224, LINC01227, LINC01229, LINC01233, LINC01234, LINC01235, LINC01250, LINC01252, LINC01254, LINC01257, LINC01259, LINC01260, LINC01262, LINC01267, LINC01270, LINC01271,
LINC01273, LINC01275, LINC01276, LINC01278, LINC01280, LINC01285, LINC01287, LINC01291, LINC01300, LINC01303, LINC01305, LINC01307, LINC01315, LINC01322, LINC01336, LINC01347, LINC01348, LINC01350, LINC01353, LINC01354, LINC01356, LINC01359, LINC01360, LINC01363, LINC01364,
LINC01366, LINC01376, LINC01381, LINC01391, LINC01395, LINC01397, LINC01398, LINC01399, LINC01402, LINC01409, LINC01410, LINC01411, LINC01413, LINC01419, LINC01426, LINC01429, LINC01431, LINC01433, LINC01436, LINC01448, LINC01451, LINC01460, LINC01465, LINC01470, LINC01477,
LINC01482, LINC01483, LINC01484, LINC01485, LINC01487, LINC01494, LINC01498, LINC01499, LINC01500, LINC01503, LINC01504, LINC01506, LINC01508, LINC01511, LINC01514, LINC01518, LINC01523, LINC01524, LINC01531, LINC01535, LINC01537, LINC01541, LINC01547, LINC01550, LINC01551,
LINC01553, LINC01555, LINC01558, LINC01559, LINC01562, LINC01564, LINC01565, LINC01569, LINC01572, LINC01574, LINC01585, LINC01586, LINC01587, LINC01589, LINC01592, LINC01600, LINC01605, LINC01606, LINC01607, LINC01609, LINC01611, LINC01619, LINC01623, LINC01627, LINC01629,
LINC01635, LINC01637, LINC01638, LINC01639, LINC01640, LINC01664, LINC01671, LINC01679, LINC01684, LINC01686, LINC01697, LINC01703, LINC01704, LINC01708, LINC01721, LINC01726, LINC01728, LINC01730, LINC01732, LINC01738, LINC01743, LINC01767, LINC01770, LINC01772, LINC01775,
LINC01776, LINC01777, LINC01778, LINC01779, LINC01780, LINC01787, LINC01805, LINC01806, LINC01810, LINC01812, LINC01816, LINC01825, LINC01829, LINC01833, LINC01837, LINC01840, LINC01843, LINC01844, LINC01849, LINC01852, LINC01864, LINC01871, LINC01872, LINC01874, LINC01875,
LINC01888, LINC01890, LINC01891, LINC01893, LINC01895, LINC01902, LINC01909, LINC01910, LINC01917, LINC01922, LINC01923, LINC01925, LINC01929, LINC01931, LINC01941, LINC01943, LINC01944, LINC01954, LINC01956, LINC01960, LINC01962, LINC01968, LINC01969, LINC01970, LINC01972,
LINC01973, LINC01979, LINC01980, LINC01990, LINC02003, LINC02008, LINC02011, LINC02014, LINC02015, LINC02016, LINC02018, LINC02024, LINC02025, LINC02026, LINC02028, LINC02029, LINC02039, LINC02040, LINC02048, LINC02052, LINC02064, LINC02067, LINC02068, LINC02076, LINC02090,
LINC02093, LINC02096, LINC02098, LINC02099, LINC02104, LINC02108, LINC02112, LINC02120, LINC02122, LINC02125, LINC02133, LINC02139, LINC02140, LINC02142, LINC02145, LINC02166, LINC02168, LINC02175, LINC02186, LINC02189, LINC02192, LINC02193, LINC02194, LINC02202, LINC02210,
LINC02210-CRHR1, LINC02213, LINC02217, LINC02218, LINC02223, LINC02226, LINC02236, LINC02240, LINC02243, LINC02245, LINC02249, LINC02257, LINC02259, LINC02266, LINC02273, LINC02274, LINC02275, LINC02280, LINC02282, LINC02284, LINC02285, LINC02288, LINC02289, LINC02293, LINC02303,
LINC02318, LINC02321, LINC02323, LINC02324, LINC02325, LINC02328, LINC02331, LINC02352, LINC02356, LINC02361, LINC02363, LINC02366, LINC02369, LINC02371, LINC02372, LINC02377, LINC02383, LINC02391, LINC02392, LINC02395, LINC02404, LINC02410, LINC02418, LINC02432, LINC02434,
LINC02443, LINC02453, LINC02454, LINC02458, LINC02470, LINC02481, LINC02482, LINC02487, LINC02509, LINC02517, LINC02524, LINC02525, LINC02530, LINC02532, LINC02540, LINC02541, LINC02550, LINC02552, LINC02569, LINC02572, LINC02577, LINC02579, LINC02583, LINC02587, LINC02590,
LINC02593, LINC02596, LINC02603, LINC02607, LINC02608, LINC02609, LINC02610, LINC02611, LINC02613, LINC02614, LINC02615, LINC02624, LINC02626, LINC02633, LINC02641, LINC02642, LINC02643, LINC02648, LINC02654, LINC02658, LINC02659, LINC02684, LINC02691, LINC02703, LINC02706,
LINC02709, LINC02716, LINC02722, LINC02724, LINC02725, LINC02728, LINC02729, LINC02730, LINC02731, LINC02733, LINC02734, LINC02739, LINC02741, LINC02742, LINC02744, LINC02749, LINC02753, LINC02757, LINC02759, LINC02762, LINC02763, LINC02766, LINC02772, LINC02774, LINC02777,
LINC02790, LINC02798, LINC02800, LINC02809, LINC02815, LINC02828, LINC02831, LINC02833, LINC02843, LINC02845, LINC02846, LINC02848, LINC02851, LINC02863, LINC02864, LINC02868, LINC02869, LINC02870, LINC02872, LINC02875, LINC02880, LINC02884, LINC02889, LINC02891, LINC02893,
LINC02897, LINC02898, LINC02900, LINC02901, LINC02908, LINC02912, LINC02914, LINC02915, LINC02932, LINC02944, LINC02945, LINC02950, LINC02951, LINC02953, LINC02954, LINC02958, LINC02961, LINC02963, LINC02965, LINC02971, LINC02980, LINC02981, LINC02982, LINC02983, LINC02984,
LINC02985, LINC02987, LINC02990, LINC02997, LINC03002, LINC03007, LINC03008, LINC03009, LINC03011, LINC03014, LINC03015, LINC03016, LINC03021, LINC03022, LINC03025, LINC03033, LINC03034, LINC03040, LINC03042, LINC03046, LINC03048, LINC03050, LINC03051, LINC03052, LINC03053,
LINC03057, LINC03062, LINC03064, LINC03065, LINC03066, LINC03070, LINC03082, LINC03099, LINC03100, LINC03103, LINC03106, LINC03123, LINC03125, LINC03126, LINC03135, LINC03140, LINC03143, LINC03146, LINC03235, LINGO1, LINGO1-AS1, LINGO4, LINS1, LIPA, LIPC,
LIPC-AS1, LIPE, LIPF, LIPG, LIPH, LIPM, LIPT1, LIPT2, LIPT2-AS1, LITAF, LITAFD, LITATS1, LIX1, LIX1L, LIX1L-AS1, LKAAEAR1, LL0XNC01-250H12.3, LLGL1, LLGL2, LLPH, LLPH-DT, LMAN1, LMAN1L, LMAN2, LMAN2L,
LMBR1, LMBR1L, LMBRD1, LMBRD2, LMCD1, LMF1, LMF2, LMLN, LMNA, LMNB1, LMNB1-DT, LMNB2, LMNTD1, LMNTD2, LMO1, LMO2, LMO3, LMO4, LMO7, LMO7-AS1, LMOD1, LMTK1, LMTK2, LMTK3, LMX1A,
LMX1B, LMX1B-DT, LNC-LBCS, LNC-RHL1, LNCATV, LNCEGFL7OS, LNCMB1, LNCOC1, LNCOG, LNCROPM, LNCTAM34A, LNP1, LNPEP, LNPK, LNX1, LNX1-AS2, LNX2, LOC100128059, LOC100128093, LOC100128362, LOC100128939, LOC100129215, LOC100129422, LOC100129434, LOC100129456,
LOC100129589, LOC100129923, LOC100130331, LOC100130357, LOC100130548, LOC100130612, LOC100131038, LOC100131041, LOC100131496, LOC100131785, LOC100132078, LOC100132834, LOC100133102, LOC100133252, LOC100133316, LOC100271832, LOC100287290, LOC100287355, LOC100287792, LOC100287808, LOC100287856, LOC100288123, LOC100288484, LOC100288637, LOC100289230,
LOC100418723, LOC100419046, LOC100419073, LOC100419293, LOC100419318, LOC100419366, LOC100419616, LOC100419700, LOC100419712, LOC100419713, LOC100419716, LOC100419806, LOC100419830, LOC100419847, LOC100419912, LOC100419928, LOC100419977, LOC100420011, LOC100420066, LOC100420116, LOC100420127, LOC100420186, LOC100420247, LOC100420320, LOC100420347,
LOC100420386, LOC100420707, LOC100420803, LOC100420899, LOC100421028, LOC100421093, LOC100421116, LOC100421173, LOC100421246, LOC100421257, LOC100421259, LOC100421330, LOC100421465, LOC100421468, LOC100421622, LOC100421667, LOC100421751, LOC100422013, LOC100422267, LOC100422319, LOC100422382, LOC100422399, LOC100422418, LOC100422493, LOC100422497,
LOC100422519, LOC100422528, LOC100422622, LOC100505774, LOC100505782, LOC100505942, LOC100505985, LOC100506235, LOC100506271, LOC100506274, LOC100507053, LOC100507250, LOC100507384, LOC100507562, LOC100533643, LOC100533667, LOC100533677, LOC100533852, LOC100652758, LOC100652967, LOC100887072, LOC100996437, LOC100996660, LOC101926907, LOC101926948,
LOC101926956, LOC101926964, LOC101927018, LOC101927143, LOC101927237, LOC101927253, LOC101927259, LOC101927344, LOC101927377, LOC101927410, LOC101927413, LOC101927495, LOC101927511, LOC101927551, LOC101927557, LOC101927572, LOC101927588, LOC101927608, LOC101927609, LOC101927661, LOC101927687, LOC101927702, LOC101927708, LOC101927822, LOC101927825,
LOC101927839, LOC101927847, LOC101927896, LOC101927993, LOC101928008, LOC101928009, LOC101928053, LOC101928188, LOC101928295, LOC101928401, LOC101928450, LOC101928495, LOC101928525, LOC101928557, LOC101928565, LOC101928618, LOC101928708, LOC101928733, LOC101928782, LOC101928796, LOC101928855, LOC101928881, LOC101928893, LOC101928924, LOC101928965,
LOC101928994, LOC101929021, LOC101929268, LOC101929269, LOC101929270, LOC101929408, LOC101929470, LOC101929488, LOC101929494, LOC101929536, LOC101929538, LOC101929566, LOC101929609, LOC101929657, LOC101929698, LOC101929718, LOC101930276, LOC102467226, LOC102546299, LOC102606466, LOC102723305, LOC102723324, LOC102723341, LOC102723413, LOC102723536
